Gene list: negative regulation of DNA-dependent DNA replication (GO:2000104)
Species: Danio rerio
Database: FishEnrichr library GO Biological Process 2018
Set type: genes annotated to a Gene Ontology biological process

Genes (9):
- brca2 (BRCA2 DNA repair associated)
- fbh1 (F-box DNA helicase 1)
- msh2 (mutS homolog 2 (E. coli))
- msh3 (mutS homolog 3 (E. coli))
- msh6 (mutS homolog 6 (E. coli))
- smarcal1 (SWI/SNF related, matrix associated, actin dependent regulator of chromatin, subfamily a-like 1)
- timeless (timeless circadian clock)
- tipin (timeless interacting protein)
- zranb3 (zinc finger, RAN-binding domain containing 3)
